fetal alcohol syndrome
Drosophila melanogaster, Alliance of Genome Resources disease annotations

A fetal alcohol spectrum disorder that results in severe mental and physical defects which can develop in a child when the mother drinks alcohol during pregnancy. The presenting features include craniofacial dysmorphology (microcephaly, smooth philtrum, thin upper lip, small eye openings), pre- and postnatal growth deficiency, and central nervous system dysfunction.

Identifier: DOID:0050665
Parent terms: is a fetal alcohol spectrum disorder; is a syndrome
Evidence codes: IEA electronic annotation

Associated genes (1):
- Rho1 (Rho1): marker via orthology, IEA based on Rhoa (Rno)
